adenosine receptor binding
Macaca mulatta, Gene Ontology annotations

Binding to an adenosine receptor.

Identifier: GO:0031685
Parent terms: is a G protein-coupled receptor binding
Child terms with annotated genes: A1 adenosine receptor binding (2); A2A adenosine receptor binding (1)
Aspect: molecular function
Evidence codes: IEA electronic annotation

Genes annotated directly (2):
- USP4 (ubiquitin specific peptidase 4): enables, IEA
- ADA2 (adenosine deaminase 2): enables, IEA

Further genes annotated to more specific terms (3):
NECAB2, P2RY1, P2RY2
